microRNA set: polydeoxyribonucleotide kinase activity (GO:0051733)
Species: Mus musculus
Database: miEAA, GO Annotations indirect mature

microRNAs (2):
- mmu-miR-149-5p
- mmu-miR-9-5p
